Transcription factor: IRF2 (interferon regulatory factor 2)
Species: Homo sapiens
Database: DoRothEA
Confidence scale: A (highest, curated) to E (lowest, predicted from motifs or co-expression)

Confidence C, positive mode of regulation (76):
ADAR, AFF1, APOL2, APOL3, ARID1B, ATF1, BBC3, BTN3A1, BTN3A3, CASP7, CASP8, CEACAM1, CEP128, CIITA, DDX3X, DPYSL2, FAM111A, FAM13A, FANCA, FLT3LG, FMR1, FOXP1, GAB1, GALK2, GPBP1L1,
HNRNPF, HOXB3, IFIT3, IKZF4, IL15RA, IL1R1, IL4, ING1, ISG15, KLHL8, MAX, MDK, MICB, NFE2L2, NFIC, NFIX, NMI, NOD1, NR3C1, NUB1, PARP14, PATL1, PER1, PLAAT4, PNRC2,
PRKD2, PRPSAP1, PTMA, PTPN12, RNF111, SEMA4B, SEMA4C, SLC25A22, SOCS1, SP140L, SRBD1, ST6GAL1, TAL1, TAP1, TASOR2, TGIF1, UBE2D3, UBE2L6, UBR2, WDR74, ZC3HAV1, ZEB2, ZFP36, ZNF250, ZNF566,
ZNF93
